Set: USF2 mouse
Species: Mus musculus
Database: Enrichr library TRRUST Transcription Factors 2019
Set type: curated targets of a transcription factor
Resource: https://www.grnpedia.org/trrust/

Genes (14):
Fshr, Fasn, Mt1, Col1a1, Spp1, Hmox1, Ren1, Lipe, Alx3, Pigr, Pf4, Apoa5, Fmr1, Bdnf
